Esophagus - Mucosa Male 60-69
Homo sapiens, Enrichr library GTEx Tissues V8 2023

Set type: genes expressed above or below average in a tissue or tissue sample
Resource: https://gtexportal.org/home/

Up-regulated or higher (100):
A2ML1, ADH7, ALDH3A1, ANXA1, AQP3, BARX2, CALML3, CAPN1, CAPN14, CLIC3, CNFN, CRABP2, CRCT1, CRNN, CSTA, CSTB, CYSRT1, DSC2, DSG3, DYNAP, ECM1, EDAR, EMP1, ENDOU, EPHA1,
EPHA2, EPS8L1, EPS8L2, ESPL1, EVPLL, FABP5, FGFBP1, FUT3, FUT6, FZD10, GBP6, GIPC1, GJB2, GNA15, GPR78, GRHL3, GRPEL2, GSTP1, HES2, IL1RN, KLK10, KRT13, KRT4, KRT78, LAD1,
LY6D, LYPD2, MAL, MALL, MPZL2, MUC21, NMU, OTOP3, PADI1, PAX9, PITX1, PPL, PRSS27, PTK6, RAB25, RAET1E, RAET1G, RAET1L, RHCG, RHOD, RHOV, RIPK4, RNF222, RNF223, S100A14,
S100A16, S100A2, SACK1A, SACK1H, SERPINB13, SFN, SIM2, SMAGP, SOX15, SPRR3, TBX6, TGM1, TGM3, TMEM184A, TMEM40, TMPRSS11B, TMPRSS4, TTC22, TTC9, TTLL12, TXN, TXNDC17, UGT1A7, VSIG10L, ZNF185
